Organism: Homo sapiens
Source: Human Phenotype Ontology gene annotations

Genes with this phenotype in their diseases (4):
- ARPC5 (actin related protein 2/3 complex subunit 5): immunodeficiency 113 with autoimmunity and autoinflammation (OMIM:620565, 2/2)
- IL6ST (interleukin 6 cytokine family signal transducer): hyper-IgE recurrent infection syndrome 4A, autosomal dominant (OMIM:619752, 6/11)
- DOCK8 (dedicator of cytokinesis 8): combined immunodeficiency due to DOCK8 deficiency (OMIM:243700, 4/134)
- STAT3 (signal transducer and activator of transcription 3): Autosomal dominant hyper-IgE syndrome due to STAT3 deficiency (ORPHA:2314, frequent)

Phenotype: Pulmonary pneumatocele
A pneumatocele is a thin walled, gas-filled space in the lung. It is most frequently caused by acute pneumonia, trauma, or aspiration of hydrocarbon fluid and is usually transient. The mechanism is believed to be a combination of parenchymal necrosis and check-valve airway obstruction. A pneumatocele appears as an approximately round, thin-walled airspace in the lung.
Identifier: HP:0025419
Synonyms: Pulmonary pneumatocoele
Parent terms: is a Pulmonary cyst
